Organism: Homo sapiens
Source: Probes & Drugs

Targets (5):
- KDM4E (lysine demethylase 4E): biochemical pActivity 4.4
- MAPT (microtubule associated protein tau): biochemical pActivity 5.85
- RORC (RAR related orphan receptor C): biochemical pActivity 7.0
- HSD17B10 (hydroxysteroid 17-beta dehydrogenase 10): biochemical pActivity 4.4
- AMPC: biochemical pActivity 5.85

Compound: PD232625
